hsa-miR-628-3p
Homo sapiens, Enrichr library TargetScan microRNA 2017

Set type: predicted targets of a microRNA
Resource: http://www.targetscan.org/

Genes (1555):
A1CF, AAK1, ABCA13, ABCC5, ABCE1, ABHD17B, ABHD17C, ABI3BP, ABL2, ABT1, ABTB3, ACAD8, ACAT1, ACE, ACOX1, ACSL4, ACTBL2, ACTMAP, ACTN2, ACTR2, ACVR1C, ACVR2A, ACVR2B, ACVRL1, ACYP2,
ADAM18, ADAMDEC1, ADAMTS1, ADAMTS17, ADAMTS19, ADD3, ADGRF3, ADGRL4, AFF1, AFF2, AFF3, AFG2A, AGA, AGBL3, AGO1, AGPAT4, AGPAT5, AHCTF1, AHCYL1, AIDA, AK2, AKAP10, AKAP6, AKT2, ALDH18A1,
ALDOB, ALG10B, ALG13, ALG2, ALG9, ALKAL1, ALPK3, AMER1, AMIGO2, AMOTL1, AMPD3, ANGPT1, ANGPT2, ANGPTL1, ANKH, ANKRD28, ANKRD36B, ANLN, ANO3, ANO6, ANTXR2, ANXA7, AOPEP, AP1G1, APAF1,
APCS, APH1B, APOOL, AQP2, AQP4, ARGFX, ARHGEF12, ARHGEF39, ARHGEF6, ARHGEF7, ARHGEF9, ARID5B, ARK2N, ARL1, ARL14, ARL5B, ARL6IP6, ARMCX3, ARRDC3, ARSB, ARSJ, ARTN, ASB1, ASCC3, ASH2L,
ASPH, ASXL2, ATAD2B, ATF6, ATF7, ATG12, ATP10D, ATP11C, ATP6V1A, ATP6V1G1, ATRNL1, ATRX, ATXN1, AUTS2, AVL9, B3GNT2, BAG2, BAG5, BANK1, BBS10, BCKDHB, BCL10, BCL2L15, BCL6B, BCLAF1,
BEND4, BHLHE40, BLOC1S6, BMAL1, BMS1, BNC2, BORA, BPGM, BPNT2, BPTF, BRIP1, BRWD1, BRWD3, BTBD7, BTC, BTF3L4, BTK, BTLA, C12orf76, C15orf62, C16orf54, C18orf54, C19orf12, C1orf115, C21orf91,
C3orf38, C3orf70, C5orf22, C5orf34, C5orf63, C6orf89, C8orf33, C9, C9orf72, CA5B, CABLES1, CACNB4, CACYBP, CADM2, CALU, CAMK2N1, CASP3, CASP9, CAVIN1, CBFA2T2, CBL, CBLL1, CBX3, CBX4, CBX5,
CC2D2B, CCDC121, CCDC170, CCDC172, CCDC181, CCDC6, CCDC68, CCDC73, CCDC85C, CCDC89, CCNI2, CCNL2, CCSAP, CCT5, CCT6A, CD109, CD1D, CD5, CD69, CD83, CD84, CD93, CDC42SE1, CDC73, CDH3,
CDK1, CDK12, CDK19, CDKL2, CECR2, CELF1, CELF2, CENPBD1P, CEP126, CEP170, CEP41, CEP57L1, CEP85L, CERS3, CERT1, CFAP210, CFAP44, CFAP91, CFHR3, CHD5, CHD6, CHD7, CHIC1, CHL1, CHM,
CHRAC1, CHRFAM7A, CHRNA5, CHRNA7, CHRNB2, CHST11, CHTF8, CHURC1, CIRBP, CLCN5, CLDN22, CLEC12B, CLEC2B, CLEC7A, CLHC1, CLIC4, CLIC6, CLK4, CLYBL, CMTM6, CMTR2, CNDP2, CNKSR2, CNOT7, CNR1,
CNTD1, CNTNAP2, COCH, COG5, COL17A1, COL6A1, COL9A1, COQ10A, CORO2B, COX17, COX6C, COX7C, CPD, CPEB2, CPED1, CPSF6, CR1, CRAMP1, CREB1, CREB3L2, CREBBP, CRK, CRKL, CRNKL1, CS,
CSKMT, CSNK1A1, CSNK1D, CSNK1G1, CSRNP2, CTCFL, CTDSP2, CTNNA1, CTNNA2, CTNND2, CTSV, CUL2, CUL4B, CXADR, CXCL12, CXCR2, CXCR6, CYB5B, CYLD, CYP7B1, CYSLTR2, DACH1, DACT1, DAZ1, DAZ2,
DAZ3, DAZ4, DAZL, DCAF10, DCAF17, DCAF4L1, DCAF8L1, DCAKD, DCBLD2, DCLK1, DCLK3, DCN, DCP2, DCTD, DCTN5, DCUN1D1, DCX, DDHD1, DDHD2, DDX5, DEF6, DENND1B, DEPDC1, DEPTOR, DERA,
DHCR7, DIO2, DIPK2A, DIS3, DISC1, DLAT, DLG2, DLG5, DLX6, DMRTB1, DNAH11, DNAJC10, DNAJC27, DNAJC5, DNAL1, DNALI1, DNASE2, DNM1L, DNTT, DORIP1, DPY19L4, DPYS, DROSHA, DSC2, DTL,
DTWD1, DTWD2, DUSP16, DUSP18, DUSP6, DUT, DYNC1I1, DYNLT3, EDEM3, EDNRA, EEA1, EEF2K, EFCAB13, EFEMP1, EGF, EGFL6, EID1, EID2, EID2B, EIF1, EIF4EBP2, EIF5A2, ELAC1, ELAPOR2, ELF1,
ELK4, ELOC, ELOVL4, EMB, EML4, EML6, ENAH, ENAM, ENKUR, ENOX2, ENPP5, ENTPD7, ENTREP2, EPB41L4A, EPB41L4B, EPHA10, EPHA3, EPHA7, EPM2AIP1, ERAP1, ERBB4, ERCC4, EREG, ERLIN2, ERO1B,
ERVV-1, ESM1, ESR1, ETS2, ETV1, EVI5, EXOC2, EXOC5, EXPH5, EXTL2, FAM107B, FAM133B, FAM135B, FAM163A, FAM199X, FAM47C, FAM76A, FANCF, FAR1, FARP1, FAS, FASTKD2, FAT3, FBXL13, FBXL20,
FBXL3, FBXO21, FBXO28, FBXO30, FBXO4, FBXO40, FBXW2, FCHO2, FECH, FEV, FGD4, FGD6, FGL2, FKTN, FLRT2, FLRT3, FMN2, FMNL2, FMO2, FNDC3B, FNDC7, FOXD4L4, FOXD4L5, FOXN2, FOXO3,
FOXO4, FRA10AC1, FREM2, FRMPD4, FRS2, FRY, FSD1L, FSTL1, FSTL5, FUNDC2, FUT9, FXR1, FXYD3, FYTTD1, FZD3, GABRA3, GABRA4, GABRG2, GAL3ST4, GALNT4, GANC, GAPVD1, GAS7, GBP6, GCFC2,
GCLM, GCSAM, GDA, GDAP1, GID4, GINS3, GINS4, GJB7, GK5, GLCCI1, GLUL, GLYAT, GNA13, GNB4, GNE, GNPNAT1, GOLGA1, GOLGA6C, GOLGA8A, GOLGA8B, GOLPH3, GORAB, GPC6, GPM6A, GPR155,
GPR180, GPR65, GPRASP3, GPX8, GREB1, GRIA4, GRIK2, GSK3B, GSPT1, GSTM3, GTF2H5, GTPBP10, GUCY1A1, GXYLT1, H2AC8, H3-3B, H3-5, HAUS3, HDX, HELZ, HEPACAM, HES7, HHIP, HIGD1A, HILPDA,
HIRA, HJV, HLA-F, HLF, HMG20A, HNMT, HNRNPH3, HNRNPU, HOMER1, HOOK3, HOXA11, HOXA3, HOXC8, HOXD1, HS6ST3, HSD3B1, HSPA12A, HSPBAP1, HTATSF1, HTR1F, HUNK, HYCC2, ICA1L, IDNK, IDO1,
IFI44L, IFT57, IFT70A, IGF1R, IGFBP3, IKBKB, IKZF2, IL17RD, IL1RAP, IL25, IL36B, IL7, IMPA1, INKA2, INTS6, IPCEF1, IPO11, IRAG1, IRAK3, IRF6, ISL1, ISOC1, ITCH, ITGB8, ITPKB,
ITPR3, JAK1, JAKMIP3, JAZF1, JMJD6, JMY, KBTBD11, KBTBD2, KBTBD4, KCMF1, KCNAB1, KCNH1, KCNH8, KCNK5, KCNMA1, KCNQ5, KCNS1, KCNV1, KCTD12, KCTD13, KCTD16, KDELR2, KDM1A, KDM7A, KIAA0232,
KIAA1191, KIAA1210, KIAA1549, KIF21A, KIF3A, KIF3B, KIF5C, KIFAP3, KLB, KLF11, KLF12, KLF17, KLF9, KLHDC10, KLHL12, KLHL14, KLHL15, KLHL27, KLHL28, KLHL32, KLHL42, KLHL5, KLHL8, KLK7, KLLN,
KLRG1, KMO, KNSTRN, KPNA1, KRAS, KRT10-AS1, KRT4, KRT74, KRT9, KRTAP24-1, KTI12, LACC1, LACTB2, LAMA4, LAMB4, LAMP2, LAMTOR3, LANCL1, LARP1, LAX1, LCA5, LCOR, LCORL, LDAH, LDB3,
LDLRAD2, LGALS8, LGR4, LGSN, LILRB2, LIMA1, LIN28B, LIN54, LIN7C, LINC02693, LINC02872, LINGO2, LIPT2, LIX1, LMBRD2, LMLN, LMNTD1, LMO7, LMTK2, LNPK, LOX, LPAR5, LPGAT1, LPL, LPP,
LRAT, LRATD1, LRIT3, LRP12, LRRC15, LRRC55, LRRC58, LRRC8B, LRRC8C, LSM12, LSM14A, LUC7L2, LY75, LYPD3, LYPD6, MAGOHB, MAGT1, MALT1, MAMDC2, MAN1C1, MAN2B2, MANEA, MAP10, MAP1B, MAP2,
MAP3K2, MAP3K7CL, MAP4K4, MAPDA, MAPK6, MARCHF5, MARCKS, MARK3, MASP1, MASTL, MATN1, MATN2, MBD2, MBNL3, MBTPS2, MCEMP1, MCTP1, MCU, MDM2, MED23, MEF2C, METAP2, METTL21A, MEX3A, MEX3C,
MFSD1, MFSD8, MGST3, MIB1, MICAL3, MID1, MID1IP1, MID2, MIER3, MINAR1, MIPOL1, MIS18BP1, MLF1, MLLT3, MMAA, MMP13, MMP16, MMP8, MOB3A, MOB3B, MON2, MOSPD2, MPL, MRGBP, MRPS10,
MRPS31, MRRF, MS4A4A, MS4A6A, MSMO1, MSN, MSR1, MSRB3, MTDH, MTF2, MTMR1, MTMR12, MTMR2, MTPAP, MTR, MTRNR2L3, MTRR, MXD1, MXRA7, MYNN, MYT1L, MZT1, N4BP3, NAA50, NACC2,
NALF1, NAMPT, NANOS1, NAPB, NAPEPLD, NAV1, NBPF11, NBPF15, NCAPG, NCBP1, NCF2, NCOA6, NCOR1, NDFIP2, NDUFA11, NEBL, NEDD4, NEFL, NEGR1, NEK2, NETO1, NETO2, NEUROD4, NEUROD6, NEUROG3,
NEXMIF, NFIB, NFXL1, NHS, NIN, NIPSNAP1, NKAIN2, NLK, NLN, NLRC3, NMNAT2, NOD1, NPC1, NR2C1, NR4A3, NRG4, NRIP1, NRP1, NRSN2, NSD1, NSF, NSL1, NT5C2, NT5DC3, NTRK2,
NUCKS1, NUDT10, NUDT15, NUDT19, NUDT21, NUDT7, NUFIP1, NUFIP2, NUP133, NUP188, NUP50, NUP58, NUS1, NWD2, OBSL1, OGFOD1, OGN, OLFML2A, OPCML, OPHN1, OPRK1, OPRM1, OR12D3, ORC4, OSBPL6,
OSGIN2, OTUB2, OTULINL, OXNAD1, OXR1, PABIR2, PABPC4L, PACC1, PACRG, PACRGL, PAFAH1B2, PAG1, PAIP1, PAIP2B, PAK5, PAN3, PANK3, PAPPA2, PAPSS1, PAQR8, PARD6B, PARM1, PARP9, PATJ, PAX6,
PAX9, PBOV1, PBRM1, PBX1, PCDH11X, PCDH11Y, PCDH17, PCDH19, PCDH9, PCDHA1, PCDHA10, PCDHA11, PCDHA12, PCDHA13, PCDHA2, PCDHA3, PCDHA4, PCDHA5, PCDHA6, PCDHA7, PCDHA8, PCDHA9, PCDHAC1, PCDHAC2, PCDHB9,
PCGF5, PCGF6, PCSK2, PCSK5, PCYT1B, PDCD1LG2, PDCD6IP, PDCL, PDE11A, PDE12, PDE3B, PDE5A, PDE7B, PDK3, PDS5A, PEA15, PEAK1, PGAP1, PGCKA1, PGR, PGRMC2, PHACTR2, PHAX, PHC3, PHF2,
PHF20, PHF23, PHF24, PHLPP2, PIGM, PIGR, PIGX, PIK3R3, PIN4, PIP5K1B, PITPNB, PKIA, PLAC4, PLAG1, PLCB4, PLCL1, PLCXD3, PLD1, PLEKHA2, PLEKHA8, PLEKHG1, PLIN4, PLSCR2, PLXNA1, PM20D1,
PM20D2, PMAIP1, PML, PMP2, PMPCB, POC1B-GALNT4, POF1B, POGLUT1, POLI, POLR1F, POU2F1, PPBP, PPCDC, PPIE, PPM1A, PPM1B, PPP2R1B, PPP2R3A, PPP3CA, PPP3CB, PPTC7, PRG4, PRKAA2, PRKAB2, PRKACB,
PRKAR2B, PRKCA, PRKCB, PRLR, PRP4K, PRR16, PTAR1, PTBP2, PTCHD4, PTEN, PTGER3, PTGER4, PTGS2, PTP4A2, PTPN18, PTPN2, PTPN22, PTPN3, PTTG1IP, PTX3, PUM2, PURA, PUS7, PUS7L, PVR,
PXMP4, QDPR, QKI, QSER1, RAB11FIP5, RAB12, RAB13, RAB18, RAB22A, RAB27B, RAB34, RAB3B, RAB3IP, RAB4A, RAB6A, RAB6C, RAD23B, RAD51B, RADX, RAG1, RANBP10, RANBP17, RANBP6, RAPGEF5, RAPH1,
RBBP4, RBBP9, RBFOX2, RBL2, RBM24, RBM41, RBMS1, RBMX2, RBPMS, RC3H1, RCBTB1, RCC1, RCCD1, RCN1, RDH11, RECQL, REEP3, RET, REXO1L1P, RFXAP, RGCC, RGL3, RGS19, RGS5, RHOQ,
RIBC1, RIC1, RICTOR, RIGI, RIMBP2, RIMKLB, RIMOC1, RIMS1, RIPK1, RIT1, RLIM, RMP64, RNASE4, RNF103, RNF112, RNF146, RNF170, RNF20, RNF38, RNF41, RNFT2, RNGTT, ROCK1, RPA4, RPL28,
RPL7L1, RPP30, RPRD1A, RPRD1B, RPS6KB1, RPS6KL1, RRP15, RSBN1, RSPH3, RTKN2, RTL10, RTN4IP1, RUFY3, S100A7A, SAMD12, SAMD13, SAPCD2, SATB2, SCAF11, SCAI, SCAMP1, SCARF1, SCN3B, SCN5A, SCRN3,
SDHC, SEC22A, SEC23A, SEC62, SEC63, SENP6, SENP7, SEPSECS, SEPTIN11, SEPTIN3, SEPTIN7, SERAC1, SERBP1, SERP1, SERPIND1, SERTM1, SESTD1, SETD7, SF3A3, SFRP5, SGCD, SGPP1, SH2D1B, SH2D4B, SH3PXD2A,
SH3TC2, SH3YL1, SHANK2, SHE, SHISA9, SHISAL1, SHKBP1, SHOX, SIGLEC6, SIM2, SIN3A, SKP1, SLAIN2, SLC11A2, SLC12A7, SLC15A2, SLC1A1, SLC1A2, SLC1A7, SLC22A10, SLC24A1, SLC25A24, SLC25A36, SLC25A53, SLC26A5,
SLC2A12, SLC2A2, SLC30A2, SLC30A6, SLC30A8, SLC31A1, SLC33A1, SLC35A2, SLC35D1, SLC35F1, SLC37A3, SLC38A12, SLC38A9, SLC39A10, SLC40A1, SLC45A2, SLC4A4, SLC5A3, SLC5A8, SLC6A4, SLC71A2, SLC7A1, SLC7A14, SLC8A1, SLITRK4,
SLU7, SMAD2, SMAD4, SMAD5, SMAD9, SMAGP, SMC1A, SMC6, SMCHD1, SMG1, SMIM12, SNED1, SNIP1, SOCS4, SORD, SOS1, SOSTDC1, SOX10, SOX21, SP100, SP4, SPAG1, SPAST, SPCS3, SPDEF,
SPEF2, SPIRE1, SPOPL, SPTB, SPTLC3, SPTY2D1, SRGAP3, SRPK2, SRSF10, SRSF5, SRSF6, SRSF8, SSR1, ST6GALNAC3, ST8SIA1, STAM, STAP1, STARD4, STAT6, STAU2, STK17B, STK38L, STK4, STN1, STOM,
STON1, STRBP, STS, STX11, STX12, STX2, STX3, STX7, STXBP4, STXBP5, STXBP5L, SUPT3H, SUPT7L, SUSD3, SYF2, SYN3, SYNC, SYNJ1, SYNJ2, SYNJ2BP, SYNPO2, SYT1, SYT13, SYT14, SYT15,
SYT4, SYT6, SYTL4, SYVN1, TACO1, TAF7L, TAPBP, TAPBPL, TAPT1, TARBP2, TASOR, TAT, TAX1BP1, TBC1D12, TBC1D15, TBC1D20, TBC1D23, TBC1D30, TBC1D8B, TBL1XR1, TCF7, TDP2, TEAD3, TENT4A, TEP1,
TESMIN, TET1, TET2, TEX261, TFAP2A, TFAP2B, TFDP2, TFPI, TFRC, TGFBR2, TGOLN2, THAP5, THRB, THUMPD3, TIMM8A, TINF2, TLCD3A, TLCD4, TLE4, TLK1, TLL1, TLR6, TLR7, TMCC1, TMEM106B,
TMEM127, TMEM131L, TMEM132D, TMEM242, TMEM245, TMEM26, TMEM267, TMEM33, TMEM38B, TMEM64, TMEM87B, TMPRSS4, TMT1A, TMTC1, TMTC3, TMX3, TNFRSF19, TNKS, TNPO2, TNRC6B, TOMM20, TOR1AIP2, TOX4, TP63, TPK1,
TPM2, TRAF5, TRAK1, TRAK2, TRIM13, TRIM14, TRIM23, TRIM24, TRIM25, TRIM27, TRIM33, TRIM58, TRIM66, TRIM73, TRIM74, TRIM9, TRIQK, TRMT1L, TRMT9B, TRPS1, TSEN34, TSHR, TSNAX, TSPAN14, TTC39C,
TTLL7, TUBB6, TULP4, TUT4, TXLNG, TXLNGY, TXNDC16, TXNDC17, TXNDC9, TYW1, TYW1B, U2SURP, UACA, UBAP2, UBE2G2, UBE2J1, UBE2K, UBE2Q1, UBE4A, UBIAD1, UBR3, UBR5, UBXN2B, UBXN7, UCKL1,
UFSP2, UGT3A2, UHMK1, UNC13A, UNC13D, UNC5D, UPK1A, UPRT, UQCC3, UQCRB, URM1, USB1, USF3, USH2A, USP13, USP14, USP25, USP31, USP37, USP42, USP43, USP46, USP53, USP8, UTP14C,
UTP23, UVSSA, VAMP2, VAMP4, VANGL1, VAPA, VASH1, VAT1, VEZF1, VGLL3, VNN1, VOPP1, VPS13C, VPS37A, VPS53, VRK2, VSIG10, VTA1, VWA5B1, WASHC2A, WASHC2C, WASHC4, WBP4, WDHD1, WDR33,
WDR35, WDR41, WDR44, WDR5B, WDR72, WNT8B, WSB1, WT1, WWP1, WWTR1, XIAP, XK, XKRX, XPC, XPNPEP3, XPO4, XPR1, YAF2, YEATS2, YLPM1, YME1L1, YOD1, YPEL1, YWHAB, ZBED4,
ZBTB11, ZBTB33, ZBTB38, ZBTB47, ZBTB6, ZC3H6, ZC3HAV1, ZCCHC14, ZCCHC4, ZDHHC15, ZDHHC21, ZDHHC23, ZFAND4, ZFP14, ZFP3, ZFP62, ZFYVE21, ZFYVE26, ZIC5, ZMYM1, ZNF100, ZNF106, ZNF117, ZNF12, ZNF138,
ZNF160, ZNF17, ZNF195, ZNF197, ZNF217, ZNF25, ZNF254, ZNF257, ZNF260, ZNF264, ZNF267, ZNF268, ZNF273, ZNF28, ZNF300, ZNF322, ZNF326, ZNF365, ZNF37A, ZNF382, ZNF385B, ZNF395, ZNF398, ZNF430, ZNF431,
ZNF441, ZNF449, ZNF468, ZNF501, ZNF506, ZNF510, ZNF514, ZNF516, ZNF518B, ZNF519, ZNF529, ZNF544, ZNF552, ZNF557, ZNF567, ZNF606, ZNF620, ZNF623, ZNF626, ZNF655, ZNF674, ZNF676, ZNF677, ZNF678, ZNF680,
ZNF681, ZNF696, ZNF704, ZNF708, ZNF709, ZNF714, ZNF716, ZNF718, ZNF721, ZNF737, ZNF765, ZNF766, ZNF780A, ZNF780B, ZNF785, ZNF81, ZNF814, ZNF816-ZNF321P, ZNF829, ZNF839, ZNF84, ZNF879, ZNF90, ZNF91, ZNHIT6,
ZNRF3, ZPLD1, ZSCAN9, ZSWIM7, ZZZ3
